Organism: Gallus gallus
Source: Gene Ontology annotations
Aspect: molecular function
Evidence codes: IBA biological aspect of ancestor; IEA electronic annotation

Genes annotated directly (1):
- NAT9 (N-acetyltransferase 9 (putative)): enables, IEA; IBA

GO term: tubulin N-terminal-methionine acetyltransferase activity
Catalysis of the reaction: acetyl-CoA + N-terminal L-methionyl-[tubulin] = CoA + H+ + N-terminal N(alpha)-acetyl-L-methionyl-[tubulin]. The N-terminus of both alpha- and beta-tubulin are acetylated.
Identifier: GO:0120519
Synonyms: tubulin N-terminal N-acetyltransferase activity
Parent terms: is a protein-N-terminal amino-acid acetyltransferase activity
